# N-acetylneuraminate lyase activity (GO:0008747)

Organism: Homo sapiens
Source: miEAA, GO Annotations indirect mature

microRNAs (7):
hsa-miR-92a-3p, hsa-miR-3190-5p, hsa-miR-548s, hsa-miR-3926, hsa-miR-6849-3p, hsa-miR-6771-3p, hsa-miR-433-5p
